cleavage in ITS2 between 5.8S rRNA and LSU-rRNA of tricistronic rRNA transcript (SSU-rRNA, 5.8S rRNA, LSU-rRNA)
Canis lupus familiaris, Gene Ontology annotations

Endonucleolytic cleavage within ITS2 between the 5.8S rRNA and the LSU-rRNA of an rRNA molecule originally produced as a tricistronic rRNA transcript that contained the Small SubUnit (SSU) rRNA, the 5.8S rRNA, and the Large SubUnit (LSU) rRNA, in that order, from 5' to 3' along the primary transcript.

Identifier: GO:0000448
Synonyms: cleavage in ITS2 of tricistronic rRNA transcript to separate 5.8S and LSU rRNAs (SSU-rRNA, 5.8S rRNA, LSU-rRNA)
Parent terms: is a endonucleolytic cleavage of tricistronic rRNA transcript (SSU-rRNA, 5.8S rRNA, LSU-rRNA); part of maturation of LSU-rRNA from tricistronic rRNA transcript (SSU-rRNA, 5.8S rRNA, LSU-rRNA); part of maturation of 5.8S rRNA from tricistronic rRNA transcript (SSU-rRNA, 5.8S rRNA, LSU-rRNA)
Aspect: biological process
Evidence codes: IBA biological aspect of ancestor; IEA electronic annotation

Genes annotated directly (2):
- NOL9 (nucleolar protein 9): involved in, IBA; IEA
- BOP1 (BOP1 ribosomal biogenesis factor): involved in, IEA

Genes annotated directly: involved in, IBA (5):
A0A8I3NSI9, A0A8I3S3E7, A0A8I3NR01, LOC119876347, A0A8I3Q8U4
